Organism: Rattus norvegicus
Source: Rat Genome Database disease ontology annotations
Evidence codes: ISO sequence orthology

Genes annotated directly (32):
- Ift81 (intraflagellar transport 81): ISO from ClinVar PMID:25741868
- Fgfr3 (fibroblast growth factor receptor 3): ISO from CTD; ISO from OMIM; ISO from ClinVar PMID:10
- Vangl1 (VANGL planar cell polarity protein 1): ISO from ClinVar PMID:25741868
- Aldh7a1 (aldehyde dehydrogenase 7 family, member A1): ISO from ClinVar PMID:25741868
- Mmp2 (matrix metallopeptidase 2): ISO from CTD PMID:22321834
- Pitx1 (paired-like homeodomain 1): ISO from CTD PMID:23666240
- Slc39a7 (solute carrier family 39 member 7): ISO from ClinVar PMID:25741868
- Usp9x (ubiquitin specific peptidase 9, X-linked): ISO from ClinVar PMID:25741868
- Dazl (deleted in azoospermia-like): ISO from CTD PMID:23666240
- Birc5 (baculoviral IAP repeat-containing 5): exacerbates, ISO PMID:31964418
- Alox12b (arachidonate 12-lipoxygenase, 12R type): ISO from CTD PMID:30258081
- Kit (KIT proto-oncogene receptor tyrosine kinase): ISO from CTD; ISO from OMIM; ISO from ClinVar PMID:15790786
- Tenm3 (teneurin transmembrane protein 3): ISO from ClinVar PMID:25741868
- Lama1 (laminin subunit alpha 1): ISO from ClinVar PMID:25741868
- Mfn2 (mitofusin 2): ISO from ClinVar PMID:25741868
- Rfwd3 (ring finger and WD repeat domain 3): ISO from CTD PMID:23666239
- Prdm14 (PR/SET domain 14): ISO from CTD PMID:23666240
- Cp (ceruloplasmin): ISO from ClinVar PMID:25741868
- Mad1l1 (mitotic arrest deficient 1 like 1): ISO from CTD PMID:23666239
- Alox5 (arachidonate 5-lipoxygenase): ISO from CTD PMID:30258081
- Naip6 (NLR family, apoptosis inhibitory protein 6): exacerbates, ISO PMID:31964418
- Bcl10 (BCL10, immune signaling adaptor): ISO from CTD; ISO from OMIM; ISO from ClinVar PMID:25365219
- Eif2s2 (eukaryotic translation initiation factor 2 subunit beta): ISO PMID:19168544
- Stk11 (serine/threonine kinase 11): ISO from CTD; ISO from OMIM; ISO from ClinVar PMID:19340305
- Birc6 (baculoviral IAP repeat-containing 6): ISO from ClinVar | disease progression, ISO PMID:31964418
- Fyb1 (FYN binding protein 1): ISO from ClinVar PMID:25741868
- Itgb4 (integrin subunit beta 4): ISO from ClinVar PMID:25741868
- Hpgds (hematopoietic prostaglandin D synthase): ISO from CTD PMID:23666239
- Dmd (dystrophin): ISO from ClinVar PMID:23757202
- Birc2 (baculoviral IAP repeat-containing 2): exacerbates, ISO PMID:31964418
- Birc3 (baculoviral IAP repeat-containing 3): exacerbates, ISO PMID:31964418
- Sall4 (spalt-like transcription factor 4): ISO PMID:19390421

Genes annotated directly: ISO from ClinVar (150):
4930474N05Rikl, Abcc5, Ace, Akt2, Apbb2, Arid5b, Arl5c, Arpc1a, Atg4b, Atp11c, Atp2a1, Auts2, B3galt5, C1s, C4h12orf71, C5h1orf94, Cacybp, Camsap3, Cchcr1, Cct2, Cd109, Cdc123, Chaf1a, Chd1, Ciao1,
Cul2, Dcun1d1, Ddb1, Ddx47, Ddx54, Ddx6, Dennd3, Dgkz, Dis3l, Dnaja1, Dnm2, Dpy19l2, Dus3l, Eif4b, Eif6, Elp5, Engase, Ergic2, Ero1b, Exosc10, Fancm, Fcgr3a, Fcgrt, Fgd4, Fggy,
Fn1, Fubp1, Gabrr1, Gcnt1, Grip2, Gsto1, Hacl1, Haus6, Heatr3, Hgf, Hsp90ab1, Icoslg, Ik, Il17rb, Il2rb, Irak1, Itgae, Kdm3b, Kdm5b, Klhdc4, Klhl1, Lonp1, Lrch4, Macf1, Marf1,
Mdc1, Med23, Mertk, Mia2, Mif4gd, Mindy3, Mlkl, Muc17, Myo3a, Myom3, Ncapd2, Neb, Nipbl, Nptxr, Ntng1, Nup62cl, Obscn, Osgin2, Otop1, Otub1, Parp6, Pde2a, Pgam5, Pkmyt1, Pola1,
Pou5f1, Ppp1r10, Prkd3, Prodh1, Ptcd3, Ptpn11, R3hcc1l, Rad51ap1, Recql4, Rgs4, Rnf19b, Rps23, Rptor, Sat1, Scn7a, Selenoi, Slc16a9, Slc35b4, Slc35e1, Slc9a6, Smarcad1, Snrpa1, Spam1, Stau2, Sycp1,
Tbc1d15, Tcf19, Tdg, Tead2, Tectb, Thoc5, Tox4, Tpgs2, Tpte2, Trdmt1, Trip12, Trmu, Troap, Tusc3, Uba3, Usp34, Vars2, Vhl, Vps72, Zar1l, Zc3h7a, Zfp384, Zpbp, Zwilch, Zyg11a

Disease: Testicular Germ Cell Tumor
Identifier: DOID:9003654
Synonyms: germ cell tumor of testis; TGCT
Parent terms: is a Germ Cell and Embryonal Neoplasms; is a Testicular Neoplasms
